EAST syndrome
Xenopus laevis, Alliance of Genome Resources disease annotations

A syndrome characterized by seizures, sensorineural deafness, ataxia, mental retardation, and electrolyte imbalance and has material basis in homozygous or compound heterozygous mutation in the KCNJ10 gene on chromosome 1q23.

Identifier: DOID:0060484
Synonyms: epilepsy, ataxia, sensorineural deafness and tubulopathy; seizures, sensorineural deafness, ataxia, intellectual disability, and electrolyte imbalance syndrome; seizures, sensorineural deafness, ataxia, mental retardation and electrolyte imbalance; SESAMES; SeSAME syndrome
Parent terms: is a autosomal recessive disease; is a sensorineural hearing loss; is a intellectual disability; is a visual epilepsy; is a syndrome
Evidence codes: IEA electronic annotation

Associated genes (2):
- kcnj10.L (potassium inwardly rectifying channel subfamily J member 10 L homeolog): implicated via orthology, IEA based on KCNJ10 (Hsa)
- kcnj10.S (potassium inwardly rectifying channel subfamily J member 10 S homeolog): implicated via orthology, IEA based on KCNJ10 (Hsa)
